TBX15 (T-box transcription factor 15)
Homo sapiens, ChEA3 tissue library, lymphatic

Content: genes co-expressed with the factor in samples of this tissue

Co-expressed genes (300):
VIT, MAOB, CTSF, CHRDL1, TRIP10, PDZRN3, FAM149A, FBLN1, TNNT3, GSTM5, ABCA8, COX7A1, ANKRD29, ITGA7, CAP2, ROBO3, LGI4, RCAN2, SEMA3B, LMX1A, XG, GDF10, CLU, HCFC1R1, CRIP2,
MANBAL, HTRA1, SLC25A25, SDC2, ADAM33, RADIL, FAM13C, CPE, TSPAN8, ACKR3, C1orf54, FHL1, SNCG, HLF, SERPINF1, ALKAL2, MYOZ1, ECM2, AOC3, CYBRD1, SCARA5, NUPR1, DBNDD2, MCF2L, EPHX1,
SOD3, CPXM2, EBF2, HEPH, ZFYVE21, FKBP7, DPT, BOC, CPQ, COPZ2, CFD, TMEM120A, MYOC, CPZ, MT1HL1, FAM229B, IRAG1, MGP, RARRES2, PLAC9, RNF122, EVA1C, PDE1A, MT1E, MXRA8,
GADD45B, HIGD1AP11, DOK5, SYNDIG1, CCN3, TMOD1, OLFML2B, ACSS3, TRDN, MT1M, GYG2, TCEAL9, GLT8D2, AQP1, PALM, ANO1, DTNA, CACNA1H, RP11-309L24.6, PROS1, ELN, GEM, MT1JP, HSPB7, RIPPLY2,
SPEG, CCN5, CYP4B1, OMD, ITPKC, SELP, FGF7, SORBS1, LHFPL6, HSPB8, DES, TEAD3, GAS6, TGFB3, CRYAB, RBPMS, TMEM132C, ACACB, ARHGEF25, MYLK, PDLIM3, RAB2A, TNXB, CASKIN2, MFAP5,
DMPK, DNAJB5, ZBTB47, PODN, SMOC2, MAPRE3, FSTL3, ATN1, TPM2, F10, DCN, CXCL2, CASQ2, PHYHIP, CTHRC1, KLF4, MYL6, HRCT1, GARNL3, ADCY5, CYGB, ANGPTL1, RABAC1, MFAP4, DPYSL3,
OGN, RASL12, CRLF1, HSPB2, PPP1R14A, SLC25A4, HSPB3, GSN, MT1A, NNMT, TUBAL3, HMGCLL1, SFRP1, FAXDC2, CIDEA, GPC3, RP11-481H12.1, KCNJ8, ATP1A2, MMP23A, FMOD, OSR2, RAB3IL1, SAT2, BAG2,
CCDC3, CCL15-CCL14, NEXN, SLC1A7, PRELP, C1QTNF1, C1QTNF2, PGRMC1, THBD, HS3ST2, NMNAT3, ME3, PPP1R1A, RP11-145O15.2, IGFBP6, DSTN, C1R, FXYD1, CTSK, PTS, EFEMP2, HPSE2, FBXO31, RNF130, EBF3,
NTRK3, KCNQ4, SOX13, GASK1A, PAMR1, DYNC1I1, EN1, PCGF2, DAB1, CLEC3B, PI16, FAM180B, NFIL3, OSMR, RND3, GPX4, MTFR1L, EDIL3, ID4, TNS2, NFATC4, FIS1, PLA1A, SEMA4C, PTPN3,
APCDD1, BDH2, C11orf96, CNN1, SLC47A1P1, KLHL13, CTIF, ADAMTSL5, EMP1, ADAMTS1, CSDC2, RPSAP70, KARS1P2, CCN1, COL6A2, ALDH1B1, PDZRN4, COL16A1, SGCA, MT1F, A2M, SELENOM, RNF112, MKX, PLN,
TMEM176B, SEPTIN5, SH3BGR, KLF9, TPSG1, GUK1, RRAD, ADGRL3, FZD7, RGS11, TPPP3, MYLKP1, NENF, TGFB1I1, HMGN5, ACTA2, DEPP1, FMO2, LRP3, PLPP3, C3, HSPB2-C11orf52, SBSPON, CRTAP, TCIM,
PLA2G4A, BCL2L2, RBPMS2, GSC, RAMP2, ATF3, ADCY4, INMT, HFM1, EGR1, C1QTNF7, ADH1B, MOCS1, ITIH5, PLA2G5, TMEM219, MIR1199, HMG20B, SERPINB1, PLCD3, EPB41L1, PLK5, PKIG, RERG, HOXC12
